molybdate ion transmembrane transporter activity
Candida parapsilosis CDC317, Gene Ontology annotations

Enables the transfer of molybdate (MoO4 2-) ions from one side of a membrane to the other. Molybdate is the bivalent anion derived from molybdic acid.

Identifier: GO:0015098
Synonyms: molybdate transporter activity
Parent terms: is a transmembrane transporter activity
Aspect: molecular function
Evidence codes: IEA electronic annotation

Genes annotated directly (1):
- CPAR2_103860 (DNA-binding ATPase): enables, IEA
